# chronic granulomatous disease

Organism: Homo sapiens
Source: Harmonizome dataset DISEASES Text-mining Gene-Disease Association Evidence Scores
Set type: disease
Association: gene-disease associations from automated text-mining of biomedical literature
Measurement: association by text-mining

A phagocyte bactericidal dysfunction characterized by an inability to resist repeated infectious diseases and a tendency to develop chronic inflammation. Life-threatening recurrent fungal and bacterial infections affecting the skin, lungs, and bones may occur along with swollen areas of inflamed tissues known as granulomas that can be widely distributed. (Human Disease Ontology, DOID_3265)

Genes (41):
- CYBB (cytochrome b-245 beta chain)
- DECR1 (2,4-dienoyl-CoA reductase 1)
- NCF1C (neutrophil cytosolic factor 1C (pseudogene))
- NCF1 (neutrophil cytosolic factor 1)
- CYBA (cytochrome b-245 alpha chain)
- NCF2 (neutrophil cytosolic factor 2)
- CAT (catalase)
- DUOX1 (dual oxidase 1)
- DUOX2 (dual oxidase 2)
- NCF4 (neutrophil cytosolic factor 4)
- GCDH (glutaryl-CoA dehydrogenase)
- RAC2 (Rac family small GTPase 2)
- NOXA1 (NADPH oxidase activator 1)
- PEX16 (peroxisomal biogenesis factor 16)
- NKX6-2 (NK6 homeobox 2)
- NOXO1 (NADPH oxidase organizer 1)
- XK (X-linked Kx blood group antigen, Kell and VPS13A binding protein)
- DAO (D-amino acid oxidase)
- GLYAT (glycine-N-acyltransferase)
- IL4I1 (interleukin 4 induced 1)
- CXXC5 (CXXC finger protein 5)
- MPO (myeloperoxidase)
- OLFM4 (olfactomedin 4)
- RASD1 (ras related dexamethasone induced 1)
- CD34 (CD34 molecule)
- RAG2 (recombination activating 2)
- TADA1 (transcriptional adaptor 1)
- AOX1 (aldehyde oxidase 1)
- RAP1A (RAP1A, member of RAS oncogene family)
- SCAI (suppressor of cancer cell invasion)
- GZMM (granzyme M)
- LST1 (leukocyte specific transcript 1)
- IDO1 (indoleamine 2,3-dioxygenase 1)
- SORL1 (sortilin related receptor 1)
- SGCD (sarcoglycan delta)
- IL2RG (interleukin 2 receptor subunit gamma)
- FXYD5 (FXYD domain containing ion transport regulator 5)
- LMO2 (LIM domain only 2)
- SRI (sorcin)
- LBR (lamin B receptor)
- RAC1 (Rac family small GTPase 1)
